Organism: Homo sapiens
Source: miEAA, GO Annotations indirect mature

microRNAs (59):
- hsa-miR-374b-3p
- hsa-miR-4282
- hsa-miR-3613-3p
- hsa-miR-664a-3p
- hsa-miR-616-5p
- hsa-miR-4524b-5p
- hsa-miR-30e-5p
- hsa-miR-16-5p
- hsa-miR-433-3p
- hsa-miR-548aj-5p
- hsa-miR-7154-5p
- hsa-miR-1468-3p
- hsa-miR-548f-5p
- hsa-miR-7703
- hsa-miR-126-5p
- hsa-miR-30a-5p
- hsa-miR-125a-5p
- hsa-miR-548x-5p
- hsa-miR-497-3p
- hsa-miR-3662
- hsa-miR-4775
- hsa-miR-1277-5p
- hsa-miR-548s
- hsa-miR-92a-3p
- hsa-miR-3680-3p
- hsa-miR-4795-3p
- hsa-miR-3163
- hsa-miR-33b-5p
- hsa-miR-4325
- hsa-miR-30d-5p
- hsa-miR-450b-5p
- hsa-miR-421
- hsa-miR-877-5p
- hsa-miR-140-3p
- hsa-miR-30c-5p
- hsa-miR-3926
- hsa-miR-371b-5p
- hsa-miR-4280
- hsa-miR-8060
- hsa-miR-557
- hsa-miR-10a-5p
- hsa-miR-199a-3p
- hsa-miR-193a-3p
- hsa-miR-3190-5p
- hsa-miR-548g-5p
- hsa-miR-30b-5p
- hsa-miR-496
- hsa-miR-888-5p
- hsa-miR-214-3p
- hsa-miR-33a-5p
- hsa-miR-548aw
- hsa-miR-203a-3p
- hsa-miR-193b-3p
- hsa-miR-892b
- hsa-miR-507
- hsa-miR-590-3p
- hsa-miR-4524a-5p
- hsa-miR-4480
- hsa-miR-373-5p

microRNA set: positive regulation of deacetylase activity (GO:0090045)
